toxic pneumonitis
Xenopus tropicalis, Alliance of Genome Resources disease annotations

A pneumonia that is an acute inflammation of the lungs induced by inhalation of metal fumes or toxic gases and vapors. It is a sentinel health event (occupational) associated with exposure to ammonia (refrigeration, fertilizer, and oil refining industries), chlorine (alkali and bleach industries), nitrogen oxides (silo fillers, arc welders, and nitric acid industry), sulfur dioxide (paper, refrigeration, and oil refining industries), cadmium (processors and cadmium smelters), trimellitic anhydride (plastics and organic chemical synthesis), and vanadium pentoxide (boilermakers). The two types of pulmonary agents are central and peripheral. Central pulmonary agents, for example, ammonia, are water soluble irritants that injure the upper airways. Peripheral pulmonary agents, for example, phosgene, NOx, and PFIB, are slightly water soluble irritants that injure the alveolar-capillary membranes. Chlorine has both central and peripheral effects.

Identifier: DOID:551
Synonyms: acute chemical fume pulmonary edema; acute chemical pulmonary edema
Parent terms: is a pneumonia
Evidence codes: IEA electronic annotation

Associated genes (10):
- il10 (interleukin 10): implicated via orthology, IEA based on Il10 (Rno)
- cxcl8a.2 (C-X-C motif chemokine ligand 8a gene 2): marker via orthology, IEA based on Cxcl2 (Rno), Cxcl3 (Rno)
- tnf (tumor necrosis factor): implicated via orthology, IEA based on Tnf (Rno)
- cxcl2 (C-X-C motif chemokine ligand 2): implicated via orthology, IEA based on Cxcl1 (Rno)
- ccl5 (chemokine (C-C motif) ligand 5): implicated via orthology, IEA based on Ccl5 (Rno)
- cxcl8b.2 (C-X-C motif chemokine ligand 8b gene 2): marker via orthology, IEA based on Cxcl2 (Rno), Cxcl3 (Rno)
- selp (selectin P): implicated via orthology, IEA based on Selp (Rno)
- il6 (interleukin 6): implicated via orthology, IEA based on Il6 (Rno)
- cxcr2 (C-X-C motif chemokine receptor 2): implicated via orthology, IEA based on Cxcr2 (Rno)
- vcam1 (vascular cell adhesion molecule 1): implicated via orthology, IEA based on Vcam1 (Rno)
